# regulation of lipid storage

Organism: Homo sapiens
Source: Harmonizome dataset GO Biological Process Annotations 2025
Set type: biological process
Association: gene-biological process associations from curated gene annotations
Measurement: association by literature curation

Any process that modulates the rate, frequency or extent of lipid storage. Lipid storage is the accumulation and maintenance in cells or tissues of lipids, compounds soluble in organic solvents but insoluble or sparingly soluble in aqueous solvents. Lipid reserves can be accumulated during early developmental stages for mobilization and utilization at later stages of development. (Gene Ontology, GO_0010883)

Genes (25):
C3, NR1H3, HILPDA, ZC3H12A, SIRT1, IKBKE, VSTM2A, PPARG, NFKBIA, CLSTN3, PTPN2, FBXW7, CSRP1, IL6, ITGB3, FTO, PLA2G10, TNF, ALKBH7, PLIN5, NFKB1, NR1H2, LPL, ITGAV, APOB

Link: http://amigo.geneontology.org/amigo/term/GO:0010883
